Organism: Homo sapiens
Source: Enrichr library Rummagene signatures
Set type: gene sets mined from supplementary tables of open-access papers
Resource: https://rummagene.com/

Labelled up (629):
AAK1, ABCC6, ABI3BP, ABO, ACE2, ACKR4, ACSL5, ACSM5, ACVR1C, ACVRL1, ACY3, ADAMTS8, ADAMTSL3, ADAR, ADGRB3, ADGRG2, ADM, AGBL2, ALK, ANGPT1, ANGPTL1, ANGPTL6, ANKFY1, ANKRD45, ANO5,
ANXA10, APBA1, APOBEC3B, APOBEC3D, APOBEC3F, APOBEC3G, APOBEC3H, APOL1, APOL2, APOL3, APOL4, APOL6, ARID1A, ARL14, ARL14EPL, ART3, ASGR1, ATF7, ATN1, ATXN7, ATXN7L1, AZI2, B2M, B3GNT6, B3GNT7,
BAHCC1, BANK1, BATF2, BATF3, BCL2L14, BCL9L, BCORL1, BEST3, BGN, BICD1, BICDL2, BICRA, BLNK, BLTP3A, BMP8A, BMP8B, BMPR2, BRCA2, BRD4, BRIP1, BST2, BTC, C1R, C1S, C2,
C3, C3AR1, CABCOCO1, CACNA1A, CACNA1I, CACNG8, CADPS2, CALHM5, CALHM6, CAMK1D, CASP1, CASS4, CASZ1, CCDC9B, CCL5, CCN4, CCNK, CCSER1, CD164, CD274, CD34, CD38, CD47, CD68, CD7,
CDK18, CDSN, CEACAM1, CEACAM5, CEACAM6, CEACAM7, CEP295NL, CFB, CFH, CH25H, CHL1, CHRNA1, CIITA, CLDN23, CLIP3, CLTRN, CMPK2, CMTR1, CMYA5, CNP, COL11A1, COL17A1, COL1A1, CPEB3, CPNE4,
CPT1A, CR2, CREBBP, CSGALNACT1, CTAGE1, CTAGE15, CTAGE4, CTAGE6, CTAGE8, CTAGE9, CTSO, CTSS, CXCL10, CXCL11, CXCL14, CXCL16, CXCL9, CYP2B6, CYP2J2, CYP4B1, CYTIP, DAPP1, DCC, DCHS2, DCP1A,
DDO, DDX60, DGKB, DHX58, DNER, DPEP1, DPP4, DSC1, DSP, DTX3L, EGF, EIF2AK2, ELF1, ELK4, EN2, ENPP1, EP300, EPB41L3, EPSTI1, ERAP1, EREG, ERICH3, EXOC3L4, F5, FAM120C,
FAP, FBLN5, FBXO11, FBXO6, FCGBP, FGB, FGF1, FKBP1B, FLT3LG, FMN1, FMR1, FN3K, FOLH1, FOLH1B, FOXF2, FOXI3, FXYD6, FXYD6P3, FYB1, GABRE, GAL3ST4, GALNT3, GARIN1A, GATAD2B, GBP1,
GBP2, GBP3, GBP4, GBP5, GBP7, GFRA2, GLI3, GMPR, GNB4, GPM6A, GPR135, GPR37, GRIK5, GRM8, GTPBP1, H2AC25, H2BC26, HDX, HELZ2, HERC6, HES7, HEXD, HFE, HIC1, HLA-DOB,
HLA-DRA, HLA-DRB1, HLA-DRB3, HLA-DRB4, HLA-DRB5, HNRNPD, HPSE, HSH2D, HTR6, ID1, ID3, ID4, IDO1, IFI27, IFI27L1, IFI27L2, IFI30, IFI35, IFI44, IFI44L, IFIH1, IFIT1, IFIT1B, IFIT2, IFIT3,
IFITM1, IFITM2, IFITM3, IGFN1, IGLON5, IKZF2, IL11, IL12RB1, IL15RA, IL16, IL18BP, IL18R1, IL1RAPL1, IL1RN, IL22RA1, IL31RA, IL33, IL4I1, INKA1, INO80D, INPP1, IQGAP2, IRAK3, IRF1, IRF2,
IRF7, IRF9, ISG15, ISG20, ITGA10, ITIH4, JAK2, JAM2, KCNC3, KCNJ14, KCNT2, KDM6B, KIAA1755, KL, KLK10, KMO, KMT2A, KMT2D, LAG3, LAMA1, LAMP3, LAP3, LGALS3BP, LGALS9, LGALS9B,
LGALS9C, LGMN, LGR6, LMO2, LONRF2, LRCH2, LRP2, LRRC3, LRRC31, LRRC4C, LY6E, LYPD5, LYSMD2, MAB21L3, MAN1C1, MAP2, MAP2K6, MAPK8IP2, MASTL, MBD6, MCUB, MDK, METTL24, MIA2, MILR1,
MLKL, MNDA, MOV10, MR1, MTMR11, MUC1, MUC13, MUC16, MX1, MX2, MYD88, MYRIP, N4BP1, NCOA7, NEBL, NEURL3, NFASC, NFAT5, NFE2L3, NFIC, NFIX, NKAPL, NKD1, NKD2, NLGN2,
NLRC5, NMI, NOD2, NPNT, NPR3, NR1D1, NR2F2, NR5A1, NT5C3A, NTNG2, NUB1, NUPR1, OAS1, OAS2, OAS3, OASL, OGFR, OLFML3, OR52N4, OSR2, PABIR2, PABIR3, PARP10, PARP12, PARP14,
PARP9, PATL1, PATL2, PAX2, PCDH17, PCGF5, PCLO, PDCD1, PDCD1LG2, PDE10A, PDE3A, PDE4B, PDGFRL, PDK4, PDZD2, PEX5L, PGAP1, PGR, PHACTR4, PHF11, PHOX2A, PI4K2B, PIGR, PIK3AP1, PLA1A,
PLAGL2, PLCL1, PLEKHA4, PLP1, PLSCR1, PLSCR4, PLXNC1, PMAIP1, PML, PNPT1, POF1B, POLR2A, POLR2M, POPDC1, PPM1K, PRKD2, PRLR, PROCR, PROSER1, PROX1, PRR12, PRR36, PRRC2C, PRRT2, PSG1,
PSG3, PSG4, PSG6, PSG7, PSG8, PSG9, PSMB10, PSMB8, PSMB9, PSME2, PSORS1C2, PTCH2, PTGFR, PTGS2, PTN, PTPN12, PTPN23, PTPRN2, PXT1, PYHIN1, QSER1, RAB27B, RAB42, RAPH1, RASGEF1B,
RASGRP3, RBM11, RBM43, RBMXL2, RERE, RET, RFX7, RGS22, RICTOR, RIGI, RIPK3, RIPOR1, RIPOR2, RMI1, RND3, RNF213, ROBO4, RORB, RSAD2, RSPO3, RTP4, RUFY4, S1PR2, S1PR3, SAA1,
SAA2, SAMD9L, SAMHD1, SCARB2, SCG3, SCIN, SCLT1, SCN9A, SDS, SEC63, SECISBP2L, SECTM1, SELL, SEMA3D, SEPTIN4, SERPINB1, SERPIND1, SERPING1, SERTM2, SETD1A, SETD1B, SFTPD, SHFL, SIDT1, SIX1,
SLC12A1, SLC12A3, SLC15A3, SLC1A3, SLC25A28, SLC28A1, SLC2A12, SLC44A1, SLC6A9, SLC8A1, SLC8A2, SLFN12, SLFN12L, SLFN5, SLITRK2, SLPI, SMG1, SMG7, SMTNL1, SOCS1, SON, SOX5, SP100, SP110, SP2,
SPATS2L, SPEN, SPSB4, SPTBN5, SRCAP, SRGAP1, SRRM2, SSC5D, SSTR2, STARD4, STARD5, STAT1, STAT2, STOX1, STYK1, SYNPO2, SYT15, SYT15B, TAGAP, TAP1, TAP2, TCAF2, TCAF2C, TCF21, TCF4,
TCF7L2, TDRD7, TENT5A, TENT5C, TEX12, TFAP2A, THEMIS2, TLDC2, TLE4, TLR1, TLR2, TLR3, TMEM106A, TMEM123, TMEM140, TMEM229B, TMEM268, TMEM62, TMPRSS3, TMTC1, TNFSF10, TNFSF13B, TNFSF18, TRADD, TRAFD1,
TRANK1, TREX1, TRIL, TRIM14, TRIM21, TRIM25, TRIM31, TRIM34, TRIM38, TRIM69, TRPM3, TTC39B, TTLL6, TXLNB, TYMP, UBA7, UBD, UBE2L6, UBQLNL, UNC5C, UNC93B1, USP14, USP18, USP41P, VSIG10L,
VTCN1, WARS1, XAF1, XRN1, ZBED3, ZBP1, ZBTB16, ZBTB20, ZBTB42, ZC3HAV1, ZCCHC2, ZFHX2, ZFHX3, ZFHX4, ZFP36L1, ZFP36L2, ZFYVE26, ZMYND15, ZNF107, ZNF208, ZNF296, ZNF385A, ZNF467, ZNF618, ZNF703,
ZNF729, ZNF91, ZNF99, ZNFX1

Set: PMC7836111-media-4.xlsx-upregulated Genes-735 Genes Are Up-Regulated By IFNa Adjusted P-Value 0 05 log2FoldChange 1 And Normalized Number 5
Study: PMC7836111
